NONMMUG025923
Mus musculus, miEAA, NPInter mature

microRNAs (20):
mmu-miR-1224-5p, mmu-miR-129-2-3p, mmu-miR-146a-5p, mmu-miR-146b-5p, mmu-miR-149-5p, mmu-miR-1962, mmu-miR-205-5p, mmu-miR-296-5p, mmu-miR-3064-5p, mmu-miR-3085-3p, mmu-miR-320-3p, mmu-miR-328-3p, mmu-miR-339-5p, mmu-miR-411-3p, mmu-miR-6370, mmu-miR-6395, mmu-miR-665-3p, mmu-miR-7220-3p, mmu-miR-7229-5p, mmu-miR-93-5p
